Organism: Mus musculus (genes given as human orthologs)
Source: Harmonizome dataset MPO Gene-Phenotype Associations
Set type: phenotype
Association: gene-phenotype associations from phenotyping studies of knockout mice
Measurement: association by various assays depending on phenotype

Genes (165):
ABL1, ACE, ACHE, ACKR3, ACSL4, ADAM17, AEBP1, AGPAT2, ALKBH1, APAF1, ATF5, AVIL, B3GNT5, BAIAP2, BMP2, BRCA1, BRCA2, CACNA2D2, CAMK2A, CBLIF, CBY1, CCN3, CDK5RAP2, CDKN2A, CHD2,
CLIC4, CNR1, CNTNAP1, COIL, COL4A3, COL5A2, COL7A1, COLQ, COX6A1, CREB1, CRIM1, CYP11A1, DAAM1, DAB1, DACT1, DDR2, DIP2B, DLG3, DNM3OS, EBP, EGLN3, EIF3C, F2R, FBXW8, FLNB,
FOXB1, FUT8, GABRA2, GAP43, GAPDH, GATA1, GATA2, GDF3, GIMAP1-GIMAP5, GIT1, GLG1, GNAS, GRID2, HDAC2, HERC1, HES7, HOXB4, HS6ST1, HYAL2, ID2, IDUA, IGF1, IGF2BP1, IGF2R, ITSN1,
KCMF1, KCNJ6, KIT, KITLG, KLF3, KRAS, KRT14, LFNG, LGR4, LHX3, LMNA, LPIN1, MAGOH, MASP1, MCPH1, MEG3, MEOX2, MITF, MMUT, MSH2, MTA2, MYH10, MYL1, NDN, NFATC3,
NFE2, NLRP3, NOS1, NOS2, NOS3, NPR2, NR3C1, NTAN1, NTF3, ORAI1, OXR1, PCLO, PDLIM5, PGAP1, PLAGL1, PMP22, PPARGC1B, PRMT3, PROX1, PRSS8, PTGER4, PTGS2, PTK2, PTPN11, PTPN2,
RAI1, RARG, RELN, RHOBTB3, RIGI, RTL1, RYR2, SAV1, SCN4A, SELENOP, SEMA3A, SERPINA10, SETD5, SIRT1, SLC4A1, SLITRK1, SMARCA4, SMC3, SMPD3, SP6, SREBF1, STXBP5, SUPV3L1, SYNE1, SZT2,
TAL1, TIPE2, TLX2, TOMM5, TP53, TRAF6, TREX1, TRIM21, TSIX, TYR, VEGFA, WNT7B, WWOX, ZFP42, ZMPSTE24

Set: decreased survivor rate
a smaller percentage of organisms than expected survive to adulthood and have a lifespan similar to controls (Mammalian Phenotype Ontology, MP_0008770)
Link: http://www.informatics.jax.org/searches/Phat.cgi?id=MP:0008770
